# abnormal visceral yolk sac blood island morphology

Organism: Mus musculus (genes given as human orthologs)
Source: Harmonizome dataset MPO Gene-Phenotype Associations
Set type: phenotype
Association: gene-phenotype associations from phenotyping studies of knockout mice
Measurement: association by various assays depending on phenotype

any structural anomaly of the masses of developing blood cells attached to endothelium in the yolk sac (Mammalian Phenotype Ontology, MP_0011204)

Genes (29):
- F5 (coagulation factor V)
- ETV2 (ETS variant transcription factor 2)
- CDH5 (cadherin 5)
- KDR (kinase insert domain receptor)
- BMP4 (bone morphogenetic protein 4)
- ELP1 (elongator acetyltransferase complex subunit 1)
- FLT1 (fms related receptor tyrosine kinase 1)
- TFPI (tissue factor pathway inhibitor)
- TNRC6A (trinucleotide repeat containing adaptor 6A)
- FN1 (fibronectin 1)
- YAP1 (Yes1 associated transcriptional regulator)
- LDB1 (LIM domain binding 1)
- TAL1 (TAL bHLH transcription factor 1, erythroid differentiation factor)
- HUS1 (HUS1 checkpoint clamp component)
- RAPGEF2 (Rap guanine nucleotide exchange factor 2)
- ENG (endoglin)
- FGFR1 (fibroblast growth factor receptor 1)
- CSK (C-terminal Src kinase)
- ZFP36L1 (ZFP36 like 1 zinc finger CCCH-type)
- VEGFA (vascular endothelial growth factor A)
- RNF7 (ring finger protein 7)
- CRIPTO (cripto, EGF-CFC family member)
- ZFAT (zinc finger and AT-hook domain containing)
- FURIN (furin, paired basic amino acid cleaving enzyme)
- CRB2 (crumbs cell polarity complex component 2)
- LMO2 (LIM domain only 2)
- NPM1 (nucleophosmin 1)
- PLCG1 (phospholipase C gamma 1)
- CHM (CHM Rab escort protein)

Link: http://www.informatics.jax.org/searches/Phat.cgi?id=MP:0011204
